Organism: Homo sapiens
Source: DisGeNET, all sources
Class: Pathologic Function

Score 0.1 to 0.3 (6):
F2, F7, F10, F13A1, F13B, KIF23

Disease: Postpartum Hemorrhage
UMLS: C0032797
